Organism: Homo sapiens
Source: Harmonizome dataset HPO Gene-Disease Associations
Set type: phenotype
Association: gene-phenotype associations by mapping disease genes to disease phenotypes
Measurement: association by data aggregation

Genes (12):
AAAS, DST, ELP1, ERCC6, ERCC8, FGF10, FGFR2, FGFR3, GMPPA, PAX1, SETBP1, SOX10

Gene set: decreased lacrimation
Abnormally decreased lacrimation, that is, reduced ability to produce tears. (Human Phenotype Ontology, HP_0000633)
Link: http://compbio.charite.de/hpoweb/showterm?id=HP:0000633
